# cytoplasmic pattern recognition receptor signaling pathway

Organism: Gallus gallus
Source: Gene Ontology annotations
Aspect: biological process
Evidence codes: IBA biological aspect of ancestor; IEA electronic annotation

The series of molecular signals initiated by the binding of a ligand from another organism to a cytoplasmic pattern recognition receptor (PRR). PRRs bind pathogen-associated molecular pattern (PAMPs), structures conserved among microbial species.

Genes annotated directly (3):
- ALPK1 (alpha kinase 1): involved in, IBA; IEA
- DHX58 (DExH-box helicase 58): involved in, IBA; IEA
- TRAF3IP3 (TRAF3 interacting protein 3): involved in, IBA; IEA

Genes annotated directly: involved in, IEA (8):
- BECN1 (beclin 1)
- CGAS (cyclic GMP-AMP synthase)
- IPO5 (importin 5)
- IRF7 (interferon regulatory factor 7)
- TMEM173 (transmembrane protein 173)
- TRAF6 (TNF receptor associated factor 6)
- TRIM25 (tripartite motif containing 25)
- YWHAE (tyrosine 3-monooxygenase/tryptophan 5-monooxygenase activation protein epsilon)

Further genes annotated to more specific terms (17):
BIRC8 C1orf106 CCDC92 DDX41 IFIH1 IRAK4 IRF5 MYD88 NOD1 OTU PHB2 PIK3AP1 RIPK2 RNF34 TLR3 TNIP2 UNC93B1

Identifier: GO:0002753
Synonyms: cytoplasmic pathogen receptor signaling pathway; cytoplasmic pattern recognition receptor signalling pathway; cytoplasmic PRR signaling pathway; cytosolic PAMP receptor signaling pathway; cytosolic pattern recognition receptor signaling pathway
Parent terms: is a pattern recognition receptor signaling pathway; is a intracellular receptor signaling pathway
Child terms with annotated genes: nucleotide-binding domain, leucine rich repeat containing receptor signaling pathway (7); RIG-I signaling pathway (1); MDA-5 signaling pathway (1); endolysosomal toll-like receptor signaling pathway (8); cGAS/STING signaling pathway (3); inflammasome-mediated signaling pathway (1)
